Organism: Homo sapiens
Source: Enrichr library lncHUB lncRNA Co-Expression
Set type: genes whose expression correlates most with the named gene across public RNA-seq samples
Resource: https://amp.pharm.mssm.edu/lnchub/

Genes (100):
- ABR (ABR activator of RhoGEF and GTPase)
- ADGRB3 (adhesion G protein-coupled receptor B3)
- APBA2 (amyloid beta precursor protein binding family A member 2)
- APC (APC regulator of Wnt signaling pathway)
- APC2 (APC regulator of Wnt signaling pathway 2)
- ASPNAT (aspartate N-acetyltransferase)
- ASTN1 (astrotactin 1)
- ATP1B2 (ATPase Na+/K+ transporting subunit beta 2)
- ATP6V1G2 (ATPase H+ transporting V1 subunit G2)
- B3GAT1 (beta-1,3-glucuronyltransferase 1)
- C12orf76 (chromosome 12 open reading frame 76)
- CACNG7 (calcium voltage-gated channel auxiliary subunit gamma 7)
- CCDC140 (CCDC140 long non-coding RNA)
- CDK5R1 (cyclin dependent kinase 5 regulatory subunit 1)
- CELF5 (CUGBP Elav-like family member 5)
- CERS1 (ceramide synthase 1)
- CLIP3 (CAP-Gly domain containing linker protein 3)
- CSPG5 (chondroitin sulfate proteoglycan 5)
- CTNND2 (catenin delta 2)
- DCLK2 (doublecortin like kinase 2)
- DIPK1C (divergent protein kinase domain 1C)
- DIRAS1 (DIRAS family GTPase 1)
- DNAJC18 (DnaJ heat shock protein family (Hsp40) member C18)
- DPYSL4 (dihydropyrimidinase like 4)
- ELAVL3 (ELAV like RNA binding protein 3)
- ELFN1 (extracellular leucine rich repeat and fibronectin type III domain containing 1)
- FAM168A (family with sequence similarity 168 member A)
- FEZ1 (fasciculation and elongation protein zeta 1)
- GAREM2 (GRB2 associated regulator of MAPK1 subtype 2)
- GDF1 (growth differentiation factor 1)
- GNAO1 (G protein subunit alpha o1)
- GPM6A (glycoprotein M6A)
- GPM6B (glycoprotein M6B)
- GPRC5B (G protein-coupled receptor class C group 5 member B)
- GSG1L (GSG1 like)
- IQCK (IQ motif containing K)
- JPH3 (junctophilin 3)
- KIF1B (kinesin family member 1B)
- LGI3 (leucine rich repeat LGI family member 3)
- LRRTM3 (leucine rich repeat transmembrane neuronal 3)
- MAP2 (microtubule associated protein 2)
- MGAT5B (alpha-1,6-mannosylglycoprotein 6-beta-N-acetylglucosaminyltransferase B)
- MTSS2 (MTSS I-BAR domain containing 2)
- NACC2 (NACC family member 2)
- NLGN2 (neuroligin 2)
- NLGN3 (neuroligin 3)
- NR2E1 (nuclear receptor subfamily 2 group E member 1)
- NRG3 (neuregulin 3)
- NRXN1 (neurexin 1)
- NRXN2 (neurexin 2)
- NTRK3 (neurotrophic receptor tyrosine kinase 3)
- OTUD7A (OTU deubiquitinase 7A)
- PCDHGA1 (protocadherin gamma subfamily A, 1)
- PCDHGA10 (protocadherin gamma subfamily A, 10)
- PCDHGA11 (protocadherin gamma subfamily A, 11)
- PCDHGA12 (protocadherin gamma subfamily A, 12)
- PCDHGA2 (protocadherin gamma subfamily A, 2)
- PCDHGA3 (protocadherin gamma subfamily A, 3)
- PCDHGA4 (protocadherin gamma subfamily A, 4)
- PCDHGA5 (protocadherin gamma subfamily A, 5)
- PCDHGA6 (protocadherin gamma subfamily A, 6)
- PCDHGA7 (protocadherin gamma subfamily A, 7)
- PCDHGA8 (protocadherin gamma subfamily A, 8)
- PCDHGA9 (protocadherin gamma subfamily A, 9)
- PCDHGB1 (protocadherin gamma subfamily B, 1)
- PCDHGB2 (protocadherin gamma subfamily B, 2)
- PCDHGB3 (protocadherin gamma subfamily B, 3)
- PCDHGB4 (protocadherin gamma subfamily B, 4)
- PCDHGB5 (protocadherin gamma subfamily B, 5)
- PCDHGB6 (protocadherin gamma subfamily B, 6)
- PCDHGB7 (protocadherin gamma subfamily B, 7)
- PCDHGC3 (protocadherin gamma subfamily C, 3)
- PCDHGC4 (protocadherin gamma subfamily C, 4)
- PCDHGC5 (protocadherin gamma subfamily C, 5)
- PDZD4 (PDZ domain containing 4)
- PHLPP1 (PH domain and leucine rich repeat protein phosphatase 1)
- PNMA3 (PNMA family member 3)
- PNMA8C (PNMA family member 8C)
- QKI (QKI, KH domain containing RNA binding)
- RFTN2 (raftlin family member 2)
- RGMA (repulsive guidance molecule BMP co-receptor a)
- SEPTIN3 (septin 3)
- SHISA7 (shisa family member 7)
- SLC35F1 (solute carrier family 35 member F1)
- SLC6A17 (solute carrier family 6 member 17)
- SLITRK2 (SLIT and NTRK like family member 2)
- SOX1 (SRY-box transcription factor 1)
- SOX6 (SRY-box transcription factor 6)
- SYT11 (synaptotagmin 11)
- TAFA5 (TAFA chemokine like family member 5)
- TECPR2 (tectonin beta-propeller repeat containing 2)
- THRA (thyroid hormone receptor alpha)
- TMEM132B (transmembrane protein 132B)
- TMEM200C (transmembrane protein 200C)
- TMOD2 (tropomodulin 2)
- TRIM9 (tripartite motif containing 9)
- TYRO3 (TYRO3 protein tyrosine kinase)
- VSTM2B (V-set and transmembrane domain containing 2B)
- WSCD1 (WSC domain sialate O sulfotransferase 1)
- ZDHHC22 (zDHHC palmitoyltransferase 22)

Gene set: LINC00404
